Organism: Homo sapiens
Source: DSigDB
Evidence: ChEMBL activity

Targets (2):
- EHMT2 (euchromatic histone lysine methyltransferase 2): Potency 14125.4 nM
- IKBKB (inhibitor of nuclear factor kappa B kinase subunit beta)

Compound: SC-514
